Organism: Homo sapiens
Source: Enrichr
Each entry lists genes associated with a disease.

## Intestinal Diseases, Parasitic
Genes: IL33, LMLN, HSP90AA1, MST1, TMPRSS13, MSMB

## Intestinal Graft Versus Host Disease
Genes: CXCL10, IL22, DBA2, IL1B, TNFRSF12A, NOD2, TNF

## Intestinal adenocarcinoma
Genes: LIN28A, IDH1, APC, CDH1, IDH2, CABLES1, KRAS

## Intestinal malabsorption of fat
Genes: ABCB11, AMACR, SLC10A2, ATP8B1, MTTP

## Intestinal metaplasia
Genes: MZF1, TFF3, TFF2, CDH17, PTGS2

## Intestinal obstruction co-occurrent and due to decreased peristalsis
Genes: MUC1, SLC26A9, MUC5AC, HRAS, CFTR

## Intestinal-Type Sinonasal Adenocarcinoma
Genes: BCL2, BRAF, KRAS, EGFR, TP53

## Intracortical osteosarcoma
Genes: CDKN2A, CDK4, ERBB2, STAT3, MAPK3, TP53

## Intracranial Atherosclerosis
Genes: ADIPOQ, RNF213, APOE, PCSK9, RPSA

## Intractable diarrhea
Genes: SKIC3, C5, EPCAM, ITGB4, MYO5B, ITGA6, PLEC

## Intraductal papillary-mucinous adenoma
Genes: MUC1, JAG1, NOTCH2, LMO4, GAPDH

## Intramucosal Adenocarcinoma
Genes: MUC2, MGMT, CDX2, MUC5AC, BRAF, KRAS, MUC6

## Intraocular Lymphoma
Genes: CXCL12, IL10, BCL6, IGH, BCL2, CDR3

## Intraspinal Neoplasm
Genes: MSH3, FOXG1, MDM4, PDGFB, GFAP, ABCC1

## Intratubular malignant germ cells
Genes: AR, CISH, CCDC6, KLF4, TP53, MDM2

## Invasive Candidiasis
Genes: CCR1, FCGR1A, HSP90AA1, SETD1A, CXCR4, ENO1, MBL2

## Invasive Prostate Carcinoma
Genes: PLK1, PWAR4, MT-CO2, F2RL3, PAWR, PTGS2

## Involuntary dystonic or choreiform movements
Genes: PRRT2, PNKD, KCNMA1, SCN8A, SLC2A1

## Iodine deficiency syndrome
Genes: TTR, RET, TG, TFF3, APOE

## Irregular periods
Genes: FMR1, PRKAR1A, AIP, ALMS1, ERCC8, GNAS, SETD2

## Isolated deficiency of pituitary hormone
Genes: KISS1, NR5A1, GHRH, TACR3, GNRHR, KISS1R, CSHL1, GNRH1

## Isolated gonadotropin deficiency
Genes: KISS1, NR5A1, GHRH, TACR3, GNRHR, KISS1R, CSHL1, GNRH1

## Isovaleryl-CoA dehydrogenase deficiency
Genes: GSK3B, PIK3CA, SLC22A3, GNA13, IVD, MT-CO2, MIR29C, AGT

## JEB-I
Genes: COL17A1, LAMA3, LAMB3, ITGB4, LAMC2

## Jackknife Seizures
Genes: POMC, HSD17B4, CRH, TSC2, TSC1, UPB1

## Jervell-Lange Nielsen Syndrome
Genes: KCNE1, KCNQ1, KCNA3, KCNQ4, GAST, RWS, LOC102723475, KCNH2

## Joint Tuberculosis
Genes: RNF34, NCAPG2, IFNG, RHOF, TNF, MT1JP

## Joubert syndrome with ocular defect
Genes: AHI1, CEP120, INPP5E, CEP41, MKS1

## Junctional split
Genes: LAMA3, LAMB3, ITGB4, ITGA6, LAMC2, PLEC

## Juvenile Absence Epilepsy
Genes: GABRB3, JRK, KCNK9, CACNA1A, CACNA2D2, EFHC1, CACNA1H, GABRG2

## Juvenile cataract
Genes: CRYGD, UNC45B, SLC16A12, LEMD2, TGM3

## Juvenile pauciarticular chronic arthritis
Genes: PTPN2, IL2RA, IL2RB, STAT4, ANKRD55, PTPN22, CD247

## KUFOR-RAKEB SYNDROME
Genes: FA2H, EGLN1, ATP13A2, KARS1, PANK2, LRRK2, SLC6A3

## Kallmann Syndrome 2 (disorder)
Genes: PROKR2, FGF8, ANOS1, CHD7, FGFR1, PROK2

## Kallmann syndrome, type 3, recessive
Genes: PROKR2, FGF8, ANOS1, CHD7, FGFR1, PROK2

## Kaposi's sarcoma classical type
Genes: FCGR3A, STIM1, CXCR2, IFNA2, IL13, STAT4, CDR3, MDM2

## Kaposi's sarcoma-associated herpesvirus infection
Genes: FLT4, STAT3, BCL2, ETS1, VEGFA

## Kaufman-McKusick syndrome
Genes: BBS2, MKKS, JAG1, HSP90AA1, ST13, STUB1

## Keratitis sicca
Genes: LMNA, RNF125, GJB2, SCN9A, LBR, NLRP1, B2M, ZMPSTE24

## Keratitis, Herpetic
Genes: MIR155, SFTPD, APOE, HLA-A, IFNB1, SLC7A2, VEGFA, LAT


Collection: DisGeNET
